aplasia/hypoplasia of the thumb
Homo sapiens, Harmonizome dataset HPO Gene-Disease Associations

Hypoplastic/small or absent thumb. (Human Phenotype Ontology, HP_0009601)

Link: http://compbio.charite.de/hpoweb/showterm?id=HP:0009601
Set type: phenotype
Association: gene-phenotype associations by mapping disease genes to disease phenotypes
Measurement: association by data aggregation

Genes (65):
ACVR1, HOXD13, FGFR1, RECQL4, CHN1, TBX5, GRIP1, SALL4, PALB2, CANT1, PCNT, RPS19, FANCE, FREM2, SLX4, MGP, LRP4, ZBTB16, BRCA2, SEMA3E, SF3B4, FLNA, SUFU, BMPR1B, NSD2,
MIR17HG, RAD51C, LETM1, PTCH2, TP63, FANCA, FGFR3, FGF10, BRIP1, CHD7, FGFR2, GDF5, EIF4A3, TFAP2A, ERCC4, SHH, FIG4, FANCD2, IHH, ESCO2, BCOR, NELFA, FRAS1, LMBR1, RPL26,
SETBP1, FANCB, NOG, DHODH, DHCR7, NSUN2, HOXA13, RIPK4, PTEN, PTCH1, COL2A1, RB1, LIG4, MIPOL1, FANCC
